Disease: autosomal recessive nonsyndromic deafness 1A
Species: Xenopus tropicalis
Database: Alliance of Genome Resources disease annotations
Description: An autosomal recessive nonsyndromic deafness that is characterized by prelingual onset with usually stable hearing loss and has material basis in mutation in the GJB2 gene on chromosome 13q12.
Identifier: DOID:0110475
Synonyms: autosomal recessive deafness 1A; AUTOSOMAL RECESSIVE DEAFNESS TYPE 1A; AUTOSOMAL RECESSIVE NONSYNDROMIC HEARING LOSS 1A; DFNB1A; digenic deafness GJB2/GJB3; digenic deafness GJB2/GJB6
Parent terms: is a autosomal recessive nonsyndromic deafness; is a digenic disease
Evidence codes: IEA electronic annotation

Associated genes (2):
- gjb2 (gap junction protein beta 2): implicated via orthology, IEA based on GJB2 (Hsa), GJB6 (Hsa), Gjb2 (Mmu), Gjb6 (Mmu)
- gjb3 (gap junction protein beta 3): implicated via orthology, IEA based on GJB3 (Hsa)
